GO term: rod photoreceptor outer segment
Species: Danio rerio
Database: Gene Ontology annotations
Description: The outer segment of a vertebrate rod photoreceptor that contains sealed membrane discs that are not connected to the ciliary membrane and containing rhodopsin photoreceptor proteins.
Identifier: GO:0120200
Parent terms: is a photoreceptor outer segment
Aspect: cellular component
Evidence codes: IBA biological aspect of ancestor

Genes annotated directly (1):
- spata7 (spermatogenesis associated 7): is active in, IBA
